# GO0060044 negative regulation of cardiac muscle cell proliferation

Organism: Mus musculus
Source: miEAA, miRWalk GO mature

microRNAs (12):
- mmu-miR-106b-5p
- mmu-miR-136-5p
- mmu-miR-149-5p
- mmu-miR-17-5p
- mmu-miR-20a-5p
- mmu-miR-324-3p
- mmu-miR-340-5p
- mmu-miR-362-5p
- mmu-miR-425-5p
- mmu-miR-541-5p
- mmu-miR-9-5p
- mmu-miR-93-5p
